response to X-ray
Xenopus laevis, Gene Ontology annotations

Any process that results in a change in state or activity of a cell or an organism (in terms of movement, secretion, enzyme production, gene expression, etc.) as a result of X-ray radiation. An X-ray is a form of electromagnetic radiation with a wavelength in the range of 10 nanometers to 100 picometers (corresponding to frequencies in the range 30 PHz to 3 EHz).

Identifier: GO:0010165
Synonyms: response to X-ray radiation stimulus
Parent terms: is a response to ionizing radiation
Aspect: biological process
Evidence codes: IEA electronic annotation

Genes annotated directly (1):
- xrcc4.L (X-ray repair complementing defective repair in Chinese hamster cells 4 L homeolog): acts upstream of or within, IEA
